Organism: Caenorhabditis elegans
Source: Gene Ontology annotations
Aspect: biological process
Evidence codes: ISS sequence or structural similarity

Genes annotated directly (1):
- tomm-70 (Mitochondrial import receptor subunit tomm-70): involved in, ISS

GO term: positive regulation of defense response to virus by host
Any host process that results in the promotion of antiviral immune response mechanisms, thereby limiting viral replication.
Identifier: GO:0002230
Synonyms: positive regulation of antiviral response by host; up regulation of antiviral response by host; up-regulation of antiviral response by host; upregulation of antiviral response by host
Parent terms: is a regulation of defense response to virus by host
